Organism: Homo sapiens
Source: miEAA, NPInter precursor

microRNAs (2):
- hsa-mir-6807
- hsa-mir-320a

microRNA set: REPIN1
